Organism: Caenorhabditis elegans
Source: Gene Ontology annotations
Aspect: cellular component
Evidence codes: IBA biological aspect of ancestor; IEA electronic annotation

Genes annotated directly (6):
- trpp-1 (Trafficking protein particle complex subunit): part of, IEA
- trpp-12 (TRansport Protein Particle): part of, IBA
- trpp-3 (Trafficking protein particle complex subunit 3 homolog): part of, IEA; IBA
- trpp-4 (Trafficking protein particle complex subunit): part of, IEA; IBA
- trpp-5 (Trafficking protein particle complex subunit 5): part of, IEA
- trpp-6 (Trafficking protein particle complex subunit 6B): part of, IBA

Further genes annotated to more specific terms (6):
- C56C10.7 (putative trafficking protein particle complex subunit 13 homolog)
- sedl-1 (putative trafficking protein particle complex subunit 2)
- T10F2.5 (Trafficking protein particle complex subunit 2-like protein)
- trpp-10 (Trafficking protein particle complex subunit 10;Trafficking protein particle complex subunit TRAPPC10/Trs130 N-terminal domain-containing protein)
- trpp-8 (Trafficking protein particle complex subunit 8)
- trpp-9 (Trafficking protein particle complex subunit 9)

GO term: TRAPP complex
A large complex that acts as a tethering factor involved in transporting vesicles from the ER through the Golgi to the plasma membrane. A TRAPP (transport protein particle) complex has a core set of proteins which are joined by specific subunits depending on the cellular component where a given TRAPP complex is active.
Identifier: GO:0030008
Synonyms: transport protein particle; transport protein particle complex
Parent terms: is a vesicle tethering complex; is a intracellular protein-containing complex
Child terms with annotated genes: TRAPPI protein complex (1); TRAPPII protein complex (6); TRAPPIII protein complex (4)
